# negative regulation of receptor guanylyl cyclase signaling pathway

Organism: Danio rerio
Source: Gene Ontology annotations
Aspect: biological process
Evidence codes: IBA biological aspect of ancestor

Any process that decreases the rate, frequency or extent of receptor guanylyl cyclase signaling pathway.

Genes annotated directly (2):
- pde11a (phosphodiesterase 11a): involved in, IBA
- pde11al (phosphodiesterase 11a, like): involved in, IBA

Identifier: GO:0010754
Synonyms: negative regulation of cGMP-mediated signalling
Parent terms: is a negative regulation of signal transduction
Regulates: negatively regulates receptor guanylyl cyclase signaling pathway
